GO term: positive regulation of epithelial to mesenchymal transition
Species: Danio rerio
Database: Gene Ontology annotations
Description: Any process that increases the rate, frequency, or extent of epithelial to mesenchymal transition. Epithelial to mesenchymal transition is where an epithelial cell loses apical/basolateral polarity, severs intercellular adhesive junctions, degrades basement membrane components and becomes a migratory mesenchymal cell.
Identifier: GO:0010718
Parent terms: is a regulation of epithelial to mesenchymal transition; is a positive regulation of cell differentiation; is a positive regulation of multicellular organismal process
Regulates: positively regulates epithelial to mesenchymal transition
Aspect: biological process
Evidence codes: IBA biological aspect of ancestor; ISS sequence or structural similarity

Genes annotated directly (5):
- alx1 (ALX homeobox 1): involved in, ISS
- dab2 (DAB adaptor protein 2): involved in, IBA
- loxl2a (lysyl oxidase like 2a): involved in, ISS
- loxl2b (lysyl oxidase like 2b): involved in, ISS
- si:ch211-204c21.1 (si:ch211-204c21.1): involved in, IBA
